# regulation of serotonin secretion (GO:0014062)

Organism: Homo sapiens
Source: miEAA, GO Annotations indirect mature

microRNAs (2):
- hsa-miR-335-5p
- hsa-miR-135a-5p
